Disease: hyperimmunoglobulinemia D periodic fever syndrome
Species: Xenopus laevis
Database: Alliance of Genome Resources disease annotations
Description: A hyperimmunoglobulin syndrome that is characterized as periodic fever from early infancy accompanied by elevated serum C-reactive protein and that has material basis in homozygous or compound heterozygous mutation in the gene encoding mevalonate kinase (MVK) on chromosome 12q24.
Identifier: DOID:0081450
Synonyms: hyper IgD syndrome; hyper IgD syndromes; HYPERIMMUNOGLOBULIN D WITH PERIODIC FEVER; hyperimmunoglobulinemia D; hyperimmunoglobulinemia D and periodic fever syndrome; periodic fever, Dutch type
Parent terms: is a hyperimmunoglobulin syndrome
Evidence codes: IEA electronic annotation

Associated genes (1):
- mvk.L (mevalonate kinase L homeolog): implicated via orthology, IEA based on MVK (Hsa)
